Gene list: Human cosavirus D 3D
Species: Homo sapiens
Database: Enrichr library Virus-Host PPI P-HIPSTer 2020
Set type: human proteins that interact, or are predicted to interact, with a virus or viral protein
Resource: http://phipster.org/

Genes (14):
- CUL3 (cullin 3)
- SCAF8 (SR-related CTD associated factor 8)
- GRB2 (growth factor receptor bound protein 2)
- NPM1 (nucleophosmin 1)
- SKP1 (S-phase kinase associated protein 1)
- UBC (ubiquitin C)
- APP (amyloid beta precursor protein)
- CAND1 (cullin associated and neddylation dissociated 1)
- MAX (MYC associated transcriptional regulator X)
- DHX9 (DExH-box helicase 9)
- SCAF4 (SR-related CTD associated factor 4)
- SUMO2 (small ubiquitin like modifier 2)
- CREBBP (CREB binding lysine acetyltransferase)
- ELAVL1 (ELAV like RNA binding protein 1)
